Organism: Mus musculus
Source: MSigDB 2026.2.Mm, Mammalian Phenotype Ontology

Members (5):
Slc20a2, Wnt9a, Dlx5, Dlx2, Hbegf

Set: MP_ECTOPIC_CARTILAGE
positional abnormality of cartilage
Exact source: MP:0003869
